Organism: Mus musculus
Source: Rat Genome Database disease ontology annotations
Evidence codes: EXP inferred from experiment; IEP expression pattern; ISO sequence orthology

Genes annotated directly (10):
- Aldh2 (aldehyde dehydrogenase 2, mitochondrial): ISO from CTD PMID:23500772
- Fis1 (fission, mitochondrial 1): ISO PMID:25677476
- Tgfb1 (transforming growth factor, beta 1): ameliorates, IEP PMID:32084395
- Myl1 (myosin, light polypeptide 1): ISO from CTD PMID:19854236
- Tnnt2 (troponin T2, cardiac): ISO from CTD PMID:19854236
- Tnf (tumor necrosis factor): ameliorates, IEP PMID:32084395
- Il6 (interleukin 6): ameliorates, IEP PMID:32084395
- Opa1 (OPA1, mitochondrial dynamin like GTPase): ISO PMID:25677476
- Mirlet7f-2 (microRNA let7f-2): EXP from CTD PMID:31570982
- Il1b (interleukin 1 beta): ISO PMID:17719662 | ameliorates, IEP PMID:32084395

Further genes annotated to more specific terms (4):
Ccn1, Jun, Mapk8, Mfn1

Disease: Heart Injuries
General or unspecified injuries to the heart.
Identifier: DOID:9007588
Synonyms: Heart Injury; Traumatic Cardiac Rupture; Traumatic Cardiac Ruptures; Traumatic Heart Rupture; Traumatic Heart Ruptures
Parent terms: is a Thoracic Injuries
Child terms with annotated genes: Acute Heart Injury (4)
